RNF139 (Homo sapiens): relations recorded in curated interaction databases

RNF139 interacts with ABHD13 (BioGRID) [PMID 32614325]; ADISSP (HPRD) [PMID 16189514]; ADPGK (BioGRID) [PMID 32614325]; AEBP2 (HPRD) [PMID 16189514]; AFG3L2 (BioGRID) [PMID 32614325]; ALDH1B1 (BioGRID) [PMID 32614325]; ATF6 (BioGRID) [PMID 32614325]; ATF6B (BioGRID) [PMID 32614325]; ATXN1 (IntAct) [PMID 32814053]; AUP1 (BioGRID) [PMID 23223569]; CCDC47 (BioGRID) [PMID 32614325]; CCDC85B (HPRD) [PMID 16189514]; CDKAL1 (BioGRID) [PMID 32614325]; CFTR (IntAct) [PMID 35156780]; CLPTM1L (BioGRID) [PMID 32614325]; CMTM5 (BioGRID) [PMID 33961781]; COPS5 (HPRD) [PMID 12032852]; CTSB (BioGRID) [PMID 32614325]; EDEM1 (BioGRID) [PMID 32423001]; EIF3A (BioGRID) [PMID 20068067]; EPHX1 (BioGRID) [PMID 32614325]; ERLIN1 (BioGRID) [PMID 21343306]; ERLIN2 (IntAct/BioGRID) [PMID 21343306]; EWSR1 (HPRD) [PMID 16189514]; FADS2 (BioGRID) [PMID 32614325].
RNF139 interacts with FXR2 (HPRD) [PMID 16189514]; HLA-C (BioGRID) [PMID 19720873]; HM13 (IntAct/BioGRID) [PMID 19720873, 25239945]; HMGCR (BioGRID) [PMID 22143767]; HNRNPC (HPRD) [PMID 16189514]; INSIG1 (BioGRID) [PMID 20068067, 22143767, 30563842]; INSIG2 (BioGRID) [PMID 22143767]; KCNH2 (BioGRID) [PMID 27998983]; KIAA2013 (BioGRID) [PMID 32614325]; LMO3 (HPRD) [PMID 16189514]; LY6G6D (BioGRID) [PMID 33961781]; MCRS1 (HPRD) [PMID 16189514]; RBM41 (HPRD) [PMID 16189514]; RNF5 (BioGRID) [PMID 32614325]; SCAP (BioGRID) [PMID 19706601]; SEC24B (BioGRID) [PMID 19706601]; SIGMAR1 (BioGRID) [PMID 32614325]; SLC27A2 (BioGRID) [PMID 32614325]; SREBF2 (BioGRID) [PMID 19706601]; THAP1 (HPRD) [PMID 16189514]; TMEM165 (BioGRID) [PMID 32614325]; TMUB1 (IntAct/BioGRID) [PMID 21343306]; UBE2G2 (BioGRID) [PMID 23223569]; UBE2H (IntAct/BioGRID) [PMID 19549727]; UBE2U (IntAct/BioGRID) [PMID 19690564].
RNF139 interacts with UBE2Z (IntAct/BioGRID) [PMID 19690564]; VDAC1 (BioGRID) [PMID 32614325]; VHL (IntAct/HPRD) [PMID 12032852]; XBP1 (IntAct) [PMID 25239945]; ZNF408 (HPRD) [PMID 16189514]; ZNRF4 (BioGRID) [PMID 32614325].